Organism: Homo sapiens
Source: Orphanet rare diseases and associated genes

Associated genes (2):
- ERCC6 (ERCC excision repair 6, chromatin remodeling factor): disease-causing germline mutation(s) (loss of function), PMID:20301516
- ERCC8 (ERCC excision repair 8, CSA ubiquitin ligase complex subunit): disease-causing germline mutation(s), PMID:20301516

Disease: Cockayne syndrome type 3
Identifier: ORPHA:90324
Parent terms: is a Cockayne syndrome
